Organism: Homo sapiens
Source: Gene Ontology annotations
Aspect: molecular function
Evidence codes: EXP inferred from experiment; IBA biological aspect of ancestor; IDA direct assay; IEA electronic annotation; IMP mutant phenotype; ISS sequence or structural similarity

Genes annotated directly (3):
- HAS1: enables, IEA; ISS; IBA
- HAS2: enables, EXP PMID:20507985; EXP PMID:21228273; IMP PMID:22016393; EXP PMID:23303191; 5 more
- HAS3: enables, IDA (occurs in epithelial cell of proximal tubule) PMID:16900089; IDA PMID:23303191; EXP PMID:25795779; EXP PMID:26883802; 2 more

Complexes and other annotated entities (6):
- HAS2 hyaluronan biosynthesis complex: enables, IDA PMID:25795779
- HAS1-HAS3 hyaluronan biosynthesis complex: enables, IDA PMID:25795779
- HAS2-HAS3 hyaluronan biosynthesis complex: enables, IDA PMID:25795779
- HAS1 hyaluronan biosynthesis complex: enables, IDA PMID:25795779
- HAS1-HAS2 hyaluronan biosynthesis complex: enables, IDA PMID:25795779
- HAS3 hyaluronan biosynthesis complex: enables, IDA PMID:25795779

GO term: hyaluronan synthase activity
Catalysis of the reaction: UDP-D-glucuronate + UDP-N-acetyl-D-glucosamine = [beta-N-acetyl-D-glucosaminyl-(1->4)-beta-D-glucuronosyl-(1->3)](n) + 2n UDP.
Identifier: GO:0050501
Parent terms: is a UDP-glycosyltransferase activity; is a hexosyltransferase activity
